# phagophore assembly site membrane

Organism: Mus musculus
Source: Gene Ontology annotations
Aspect: cellular component
Evidence codes: EXP inferred from experiment; IBA biological aspect of ancestor; IDA direct assay; IEA electronic annotation; ISO sequence orthology; ISS sequence or structural similarity

A cellular membrane associated with the phagophore assembly site.

Genes annotated directly (18):
- Atg12 (autophagy related 12): is active in, IBA | located in, IDA PMID:11266458; IDA PMID:12665549; ISS; IEA; 1 more
- Atg13 (autophagy related 13): is active in, IEA; ISO
- Atg14 (autophagy related 14): located in, EXP PMID:19270693; EXP PMID:20639694; EXP PMID:22863730; IEA; 1 more
- Atg16l1 (autophagy related 16 like 1): is active in, IBA | located in, IDA PMID:12665549; EXP PMID:24954904; IEA; ISO
- Atg16l2 (autophagy related 16 like 2): located in, IDA PMID:12665549
- Atg5 (autophagy related 5): is active in, IBA | located in, IDA PMID:11266458; IDA PMID:12665549; IDA PMID:23455425; IEA; 1 more
- Atg9b (autophagy related 9B): located in, EXP PMID:15755735; IEA; ISO
- Rab33b (RAB33B, member RAS oncogene family): is active in, ISO | located in, ISS; IEA; ISO
- Rab7 (RAB7, member RAS oncogene family): located in, IDA PMID:19956673
- Rb1cc1 (RB1-inducible coiled-coil 1): is active in, IBA | located in, IDA PMID:18443221
- Stbd1 (starch binding domain 1): located in, IEA; ISO
- Ulk1 (unc-51 like kinase 1): is active in, IBA | located in, IDA PMID:18443221; IEA; ISO
- Ulk2 (unc-51 like kinase 2): is active in, IBA | located in, IDA PMID:18443221; IEA; ISO
- Ulk3 (unc-51-like kinase 3): is active in, IBA
- Wdr45 (WD repeat domain 45): is active in, IBA
- Wdr45b (WD repeat domain 45B): is active in, IBA
- Wipi1 (WD repeat domain, phosphoinositide interacting 1): is active in, IBA | located in, EXP PMID:21896713; IEA; ISO
- Wipi2 (WD repeat domain, phosphoinositide interacting 2): is active in, IBA | located in, EXP PMID:23051912; EXP PMID:23291478; EXP PMID:24954904; ISS; 2 more

Genes annotated directly: located in, ISS; IEA; ISO (4):
- Atg2a (autophagy related 2A)
- Atg2b (autophagy related 2B)
- Atg9a (autophagy related 9A)
- Rab1b (RAB1B, member RAS oncogene family)

Complexes and other annotated entities (3):
- Atg5-Atg12 complex: located in, IDA PMID:12665549
- Atg12-Atg5-Atg16l1 complex: located in, IDA PMID:12665549
- Atg12-Atg5-Atg16l2 complex: located in, IDA PMID:12665549

Identifier: GO:0034045
Synonyms: PAS membrane
Parent terms: is a membrane; part of phagophore assembly site
Child terms with annotated genes: extrinsic component of phagophore assembly site membrane (1)
